Regulon: ERF9 binding targets
Species: Arabidopsis thaliana
Database: Plant Cistrome DAP-seq (O'Malley et al. 2016)
Family: AP2EREBP
Product: erf domain protein 9
GEO sample: GSM1925112
Assay: DAP-seq on PCR-amplified, unmethylated leaf genomic DNA
Peaks: 1602
Target rule: peak summit from 1,000 bp upstream to 200 bp downstream of the gene start

Genes with a peak near their start (661):
MEE12, ENODL17, PSAH-1, AT5G55610, RAD23C, AT5G66840, AT2G02400, AT2G29810, TERT, AT2G45920, AT2G15440, AT2G16365, AT3G61680, AT2G25800, AT1G79660, AT5G51920, NF-YC7, AT5G43245, DEG15, AT4G13820, AT3G10530, TMM, ORP1A, AT3G57220, AT5G14680,
PRMT10, ACI1, AT5G10340, AT3G52105, AT3G51570, AT4G18465, BRCA2(IV), AT1G64130, RAB1C, AT5G61412, AT5G49430, LOH1, RABA1g, TAR1, AT2G47250, EXPA9, AT1G73050, RAP2.9, AT3G05540, AT3G05937, AT3G29300, AT3G59068, AT4G14226, AT2G44640, WRKY24,
AT4G04925, AT1G62730, TMN7, AT1G44920, AT3G57570, AT1G08270, AT1G55030, AT1G47497, AT3G44830, RABA4B, PTP1, AT1G02370, AT1G72790, AT1G27060, GTE8, ENODL2, AT1G18680, AT5G07650, AT4G16748, sks5, AT3G10680, PYL7, AT2G46930, SPL2, AT1G74929,
AT5G05370, AT1G06880, SK21, AT1G20515, PCR1, AT3G60410, AT2G41130, AT5G22140, AT3G27340, AT4G13720, AT1G11220, FLA17, AT1G04930, AT1G19680, AT5G47690, AT1G71180, RHA3A, SDH2-2, AT2G01020, RBL1, ASA2, AT5G38212, CFM2, KT5, AT2G16710,
ACBP3, AT5G64541, CKX7, AT1G80720, AT5G09655, RPT4A, AT5G60840, AT3G27330, AT5G07890, AT1G14205, IRX14-L, AT2G46900, MED22B, ACD11, ALKBH2, AT1G48750, AT3G24510, AT5G38360, AT5G26890, AT1G50910, Tic20-I, AT1G80831, AT1G73320, AT3G01850, RSW10,
TAF11b, AT3G15055, IMD2, AT2G32415, AT1G27135, RLP45, FRI, PRF3, AT3G03130, AT3G58110, AT1G77480, CAK4, AT4G35725, AT5G22870, AT5G64320, AT4G02370, LUL4, AT3G04525, AT1G04945, AT5G51560, AT2G47850, AT1G21770, AT2G21237, STE1, AT5G14011,
HB-1, AT1G02110, GEA6, STT3A, AT1G26100, AT3G08630, AT5G48590, AT2G20360, AT2G34970, EXO84B, AT5G21020, AT4G36808, AT2G30300, CPK16, AT2G35450, DRS1, ENODL19, AT4G31010, AT1G50920, AT3G47830, AT5G34869, AT3G48800, AT2G33550, AT5G06120, AT5G49560,
AT2G41225, AT4G21065, ATVPS33, AT5G64640, AT5G09560, ERF10, MRH2, AT1G55890, GSTU13, AT5G16286, AT1G08710, AT4G25170, CAT5, AFH14, AT3G51560, WEE1, AT2G40450, AT1G03940, AT3G28950, FADA, CKA2, AT4G15030, UGT85A5, XID, AT1G55880,
AT1G27880, AT2G15610, PP2A-2, AT4G16215, PIPK10, AT5G20660, PME3, DAA1, AT3G06142, AT5G15060, AT1G11630, AT3G12260, HVA22K, AT3G45770, AT2G46308, AT4G39986, AT3G18310, AT4G09649, TIM9, EMB2219, CalS7, MKK5, TAFII21, AT1G29951, AT1G29530,
AT1G64120, CLE40, AT5G10710, AT4G12060, AT5G63480, AT2G48080, AT1G14780, DI21, AT1G29740, E2F3, AT1G53330, Phox4, AT3G41979, AT5G62370, AT3G18230, TOM22-V, AT1G62790, AT1G47310, AT5G67220, AT3G08640, AT3G14670, AT5G18180, WIP3, ROS3, B73,
AT5G04420, AT4G18460, AT2G35920, RABH1a, UBC37, LBD11, AT5G06110, AT2G33180, AT3G52860, AT1G11540, AT3G26700, KDTA, AT5G23480, AT3G18190, AT5G50780, AT2G01021, PCFS4, AT3G59640, AT1G15810, TIL1, AT2G06000, ERF11, AT5G16860, AT3G02420, AT5G06043,
MGT4, AT5G67010, PLA-I{beta]2, PERK14, DFO, AT1G74330, AT3G05570, LEW3, AT3G02430, GCL2, AT3G27120, UNE18, SMT1, AT3G58600, NRAMP1, CLH1, LON3, AT4G07950, AT3G46080, AT4G02820, PPa6, AGT2, AT3G58610, AT1G74240, AT4G15810,
AT3G60200, AT1G12030, AT3G55600, AT3G58140, AT2G44630, AT3G13740, AT2G04090, SDN2, DDB2, Tic20-II, SUVH3, AT4G26310, AT2G41760, AT2G44255, AT5G62650, SK20, AT1G07070, XTH12, XIF, CXIP4, AT3G02530, AT2G19630, AT1G29950, AT5G20370, AT2G21130,
RAD23B, AT5G06210, CDC48C, GS1, AT1G56540, GPT, EMB2421, SPDS2, AT3G01860, PP2-A15, LPA3, PRF5, NAC070, NEK3, FHY1, AT3G01960, PP2-B10, TRM25, AT3G26147, AT1G73110, KRP2, ANT1, IQD5, AT1G12650, AT1G20290,
AT1G65230, AT3G62200, AT2G15630, BSK1, AT1G15930, VAT1, PIN1, AT5G20060, AT3G45110, AT1G45110, ABCB29, AT1G15170, AT4G34265, RIN1, NTRA, ISPF, OFP12, AT1G32530, AT1G13820, AT5G50860, AT5G65180, GAUT3, AT2G18900, RPSAb, FBS4,
LACS6, AT3G02650, AT3G42660, AT2G41120, AT5G46390, AT5G06280, AT5G54870, AT1G23300, MAA3, NTRB, AT5G55580, AT1G50510, AT3G23940, AT3G01472, AGL62, AT5G44540, AT2G35075, SRO2, HIT1, AT4G24231, AT1G08280, AT3G05545, AT1G53080, AT4G05090, AT5G32470,
DRT100, AT4G39700, AT1G14225, AT1G55240, SQE2, AT1G72530, J20, AT5G17070, AT1G29540, AT4G12240, VPS35C, AT5G45200, LBD4, AT2G23672, WRKY58, AT2G47844, AT1G80960, AT1G05780, AT4G03950, AT3G50790, AT3G41761, ICK1, AT3G53600, AT1G15165, AT4G34310,
AT5G22620, AT2G02061, AT2G36480, AT4G15820, AT2G44060, AGO1, GLT1, CCS, AT2G21690, PAP23, AT2G23540, AT3G55690, AT1G01920, AT1G71850, HRD, AT2G38330, AT3G21215, 2-Cys Prx B, AT5G08720, AT5G28750, AT1G04445, AT2G39280, AT5G67020, ARL1, AT2G35900,
AT2G31018, AT3G09060, SKS2, AT1G23390, OTP43, PEX19-2, AT5G15070, PRA1.E, LRX3, AT1G02965, AT5G63690, AT2G28600, GCH, AT1G72270, AT2G31410, CIL, AT4G13010, AT5G26830, AT5G17560, AT1G13390, AT5G61180, AT2G21700, AT5G40847, FKBP15-2, AT5G11230,
AT2G28460, AT3G61010, PDS1, SOS5, AT1G20300, AT4G10950, AT1G53325, AT3G55680, AT1G66820, SP1L4, NAC004, FOLT1, NPX1, AT4G39590, AT3G02760, BT1, PRF1, ATRER1C1, FTRA1, AT5G16285, AT3G41768, BON2, ABR1, AT1G16650, CYP38,
AT5G49435, AT1G73550, AT4G35730, ASHR2, AT1G02960, AT2G31920, HIT3, XXT4, AT1G56180, ATPUP13, AT5G57535, AT2G44130, AT1G51580, AT3G26720, AT1G33250, PDIL5-1, AT2G02370, AT1G03810, UBP2, AT2G16586, AT3G28330, PP2-B1, AT5G03460, FRL2, EXL2,
PGP1, AT1G47900, AT5G02090, AT3G19630, HEB1, AT1G06840, PRMT3, SKOR, AT2G10608, FAS2, BBX16, ENODL7, AT1G01910, AT3G48810, SIP2, AT2G35460, AT5G55040, PLDBETA1, AT4G39240, AT3G10986, PSAD-2, AT1G34580, AT1G75000, AT2G42020, AT5G59060,
AT5G42420, AT5G59070, XXT3, AT5G51900, MIR845a, AT3G49490, TAPX, CYP71B21, Y14, AT3G59630, AT5G40645, AT4G09630, AT3G41762, AT2G08986, AT1G63980, AT2G01010, ENO1, IMD1, AT3G01720, ABO5, AT3G52765, HKL1, AT2G43460, AT5G64540, AT5G22340,
AT5G46380, PYL13, AT5G61490, AT5G22150, NAP7, TRM10, SCO1, CBSX4, AT5G38370, AT1G54680, AT5G25800, IMS1, AT3G19400, AT1G51570, RPE, AT3G07910, AT5G58480, AT1G51370, AT3G50270, AT5G49138, AT3G52470, SHW1, AT2G01023, PHOT2, AT3G58660,
AT1G15150, AT3G52610, AT1G29952, AT3G51450, APK2A, AT3G04650, AT5G10700, AT4G24175, AT5G57410, ABCB3, AT1G11640, CSLB01, AT5G14720, AT3G45880, AT2G23110, AT4G27530, AT4G34910, MIRO2, SPPL4, AT5G24570, AT3G20820, AT1G78265, AT2G35410, AT4G13630, NF-YC4,
AT1G32570, OGG1, GAMMA-TIP, LSP1, AT4G17540, AT2G32600, HDG3, CRY3, PFN2, AT3G52730, MIF3, AT2G17850, AT2G34530, SYNC3, AT2G02410, XDH2, COL5, SK13, AT5G03930, AT5G59770, AT3G57210, AT1G79020, AT3G61560, AT5G67430, MAPKKK18,
AT4G00905, AT1G32172, GlcNAc1pUT1, UDG4, AT5G43960, TET12, HLS1, CIPK7, RPT6A, RFNR1, FEZ
